Organism: Danio rerio
Source: FishEnrichr library GO Biological Process GeneRIF Predicted zscore
Set type: genes predicted for the term from their co-expression with genes already linked to it

Genes (51):
- rhoua (ras homolog family member Ua)
- cd36 (CD36 molecule (CD36 blood group))
- egfra (epidermal growth factor receptor a (erythroblastic leukemia viral (v-erb-b) oncogene homolog, avian))
- gpr183a (G protein-coupled receptor 183a)
- slc9a3.2 (solute carrier family 9 member A3, tandem duplicate 2)
- ush1c (Usher syndrome 1C)
- hspg2 (heparan sulfate proteoglycan 2)
- il6st (interleukin 6 cytokine family signal transduce)
- kitlga (kit ligand a)
- pdgfrb (platelet-derived growth factor receptor, beta polypeptide)
- cxcl12a (C-X-C motif chemokine ligand 12a)
- ldb2a (LIM domain binding 2a)
- lrp5 (low density lipoprotein receptor-related protein 5)
- tgfb1a (transforming growth factor, beta 1a)
- ren (renin)
- slc4a2a (solute carrier family 4 member 2a)
- atp1a1a.5 (ATPase Na+/K+ transporting subunit alpha 1a, tandem duplicate 5)
- hnf1ba (HNF1 homeobox Ba)
- macf1a (microtubule actin crosslinking factor 1a)
- kdm7aa (lysine demethylase 7A a)
- erbb2 (erb-b2 receptor tyrosine kinase 2)
- sim1a (SIM bHLH transcription factor 1a)
- myo5b (myosin VB)
- asah2 (N-acylsphingosine amidohydrolase 2)
- tm4sf4 (transmembrane 4 L six family member 4)
- erbb3a (erb-b2 receptor tyrosine kinase 3a)
- cavin1b (caveolae associated protein 1b)
- erbb3b (erb-b2 receptor tyrosine kinase 3b)
- quob (quattro b)
- robo4 (roundabout, axon guidance receptor, homolog 4 (Drosophila))
- scube1 (signal peptide, CUB domain, EGF-like 1)
- lrp2a (low density lipoprotein receptor-related protein 2a)
- notch1b (notch receptor 1b)
- ihha (Indian hedgehog signaling molecule a)
- sipa1l3 (signal-induced proliferation-associated 1 like 3)
- cav1 (caveolin 1)
- piezo1 (piezo type mechanosensitive ion channel component 1 (Er blood group))
- tet1 (tet methylcytosine dioxygenase 1)
- lgr4 (leucine rich repeat containing G protein-coupled receptor 4)
- heg1 (heart development protein with EGF like domains 1)
- csrp1a (cysteine and glycine rich protein 1a)
- mul2 (mitochondrial E3 ubiquitin protein ligase 2)
- kdr (kinase insert domain receptor (a type III receptor tyrosine kinase))
- eng (endoglin)
- tnfrsf1a (tumor necrosis factor receptor superfamily, member 1a)
- clcn2b (chloride voltage-gated channel 2b)
- zdhhc16a (zDHHC palmitoyltransferase 16a)
- abrab (actin binding Rho activating protein b)
- pomk (protein O-mannose kinase)
- cyp3a65 (cytochrome P450, family 3, subfamily A, polypeptide 65)
- pdlim5a (PDZ and LIM domain 5a)

Gene set: diaphragm development (GO:0060539)
